Phenotype: abnormal aerobic respiration
Species: Mus musculus
Database: Mouse Genome Informatics, Mammalian Phenotype annotations of single-gene genotypes
Description: any anomaly in the process of enzymatic release of energy from organic compounds (especially carbohydrates and fats) which requires oxygen as the terminal electron acceptor
Identifier: MP:0010957
Parent terms: is a abnormal cellular respiration
Child terms with annotated genes: abnormal tricarboxylic acid cycle (12)

Genes whose perturbation gives this phenotype (20):
- Slc25a4 (solute carrier family 25 (mitochondrial carrier, adenine nucleotide translocator), member 4): Slc25a4<tm2Dwa>/Slc25a4<tm2Dwa> PMID:9207786
- Bco2 (beta-carotene oxygenase 2): Bco2<tm1Dnp>/Bco2<tm1Dnp> PMID:21106934
- Coq7 (demethyl-Q 7): Coq7<tm1Tsh>/Coq7<tm1Tsh> PMID:11716496
- Sqstm1 (sequestosome 1): Sqstm1<tm1Jmos>/Sqstm1<tm1Jmos> PMID:23257354
- Hba-a1 (hemoglobin alpha, adult chain 1): Hba-a1<tm1Shs>/Hba-a1<+> PMID:12458204
- Hbb-b1 (hemoglobin, beta adult major chain): Hbb-b1<tm1Shs>/Hbb-b1<+> PMID:12458204
- Acss1 (acyl-CoA synthetase short-chain family member 1): Acss1<tm1Jsak>/Acss1<tm1Jsak> PMID:19187775
- Plec (plectin): Plec<tm5Gwi>/Plec<tm5Gwi> PMID:18490514
- Sod2 (superoxide dismutase 2, mitochondrial): Sod2<tm1Cje>/Sod2<tm1Cje> PMID:9927656
- Sat1 (spermidine/spermine N1-acetyl transferase 1): Sat1<tm1Alh>/Sat1<tm1Alh> PMID:17189273
- Cat (catalase): Cat<tm1Ysh>/Cat<tm1Ysh> PMID:15178682
- Slc16a13 (solute carrier family 16 (monocarboxylic acid transporters), member 13): Slc16a13<em1Tac>/Slc16a13<em1Tac> PMID:34211098
- Pnpla8 (patatin-like phospholipase domain containing 8): Pnpla8<tm1Rigr>/Pnpla8<tm1Rigr> PMID:17923475
- Lepr (leptin receptor): Lepr<db>/Lepr<db> PMID:12540618
- Alkbh7 (alkB homolog 7): Alkbh7<tm1.1Klng>/Alkbh7<tm1.1Klng> PMID:23572141
- Ctf1 (cardiotrophin 1): Ctf1<tm1Msd>/Ctf1<tm1Msd> PMID:21803294
- Bscl2 (BSCL2 lipid droplet biogenesis associated, seipin): Bscl2<tm1.1Lchan>/Bscl2<tm1.1Lchan> PMID:22269949
- Acacb (acetyl-Coenzyme A carboxylase beta): Acacb<tm1.1Dejs>/Acacb<tm1.1Dejs> PMID:20074529
- Slc25a12 (solute carrier family 25 (mitochondrial carrier, Aralar), member 12): Slc25a12<Gt(OST123999)Lex>/Slc25a12<Gt(OST123999)Lex> PMID:15987682
- Cd163 (CD163 antigen): Cd163<tm1(KOMP)Vlcg>/Cd163<tm1(KOMP)Vlcg> PMID:26242746

Further genes annotated to more specific terms (11):
Ak1, Cltrn, Cluh, Csl, Gpt2, Mldhr, Mmut, Mterf2, Park7, Pdx1, Slc41a1
